GO term: 10-formyltetrahydrofolate biosynthetic process
Species: Escherichia coli K-12
Database: Gene Ontology annotations
Description: The chemical reactions and pathways resulting in the formation of 10-formyltetrahydrofolate, the formylated derivative of tetrahydrofolate.
Identifier: GO:0009257
Synonyms: 10-formyl-THF biosynthesis; 10-formyl-THF biosynthetic process; 10-formyltetrahydrofolate anabolism; 10-formyltetrahydrofolate biosynthesis; 10-formyltetrahydrofolate formation; 10-formyltetrahydrofolate synthesis
Parent terms: is a 10-formyltetrahydrofolate metabolic process; is a dicarboxylic acid biosynthetic process; is a tetrahydrofolate biosynthetic process
Aspect: biological process
Evidence codes: EXP inferred from experiment

Genes annotated directly (3):
- folA (dihydrofolate reductase): acts upstream of or within, EXP PMID:2838456
- folC (bifunctional folylpolyglutamate synthetase/dihydrofolate synthetase): acts upstream of or within, EXP PMID:1939056
- folM (dihydromonapterin reductase): acts upstream of or within, EXP PMID:14617668
